Organism: Homo sapiens
Source: Enrichr library Rummagene transcription factors
Set type: gene sets mined from supplementary tables of open-access papers
Resource: https://rummagene.com/

Genes (1095):
AAMP, AAR2, ABCA3, ABCC3, ABCD1, ABHD1, ABHD12, ABHD17B, ABI3BP, ABTB1, ACAP1, ACOT7, ACTA2, ACTG2, ACVR2A, ACY3, ADAM12, ADAM15, ADAM8, ADAM9, ADAMTS1, ADAMTS17, ADAMTS19, ADAMTS5, ADAMTS7,
ADAMTSL4, ADAP2, ADCK5, ADCY5, ADGRB1, ADGRB2, ADGRG1, ADGRL2, ADK, ADRA1A, AGPS, AGTR1, AHSA1, AIFM2, AIFM3, AIP, AKAP5, AKAP7, AKIRIN2, AKR1B10, AKR1B15, AKR7A2, AKR7A3, AKR7L, ALDH1A3,
ALOX5, ALOX5AP, AMPD2, AMPH, AMTN, ANGPT1, ANGPTL1, ANK3, ANKRD13D, ANKRD24, ANKRD54, ANP32B, ANTXR1, ANXA2, ANXA2P2, ANXA5, AOC3, AOPEP, AP3S1, APBA2, APH1A, APLP1, APOBEC1, APOLD1, APRT,
AQP9, ARFGAP2, ARG1, ARGLU1, ARHGAP17, ARHGAP24, ARHGAP25, ARHGAP4, ARHGDIA, ARHGDIG, ARL1, ARL2BP, ARL4A, ARL6IP4, ARPC5, ARPC5L, ARRDC1, ARRDC3, ASAH1, ASPDH, ASPN, ASS1, ATAD1, ATF5, ATG101,
ATG16L2, ATG2A, ATG4D, ATP13A1, ATP2B2, ATP6V0E2, ATP6V1B2, ATXN7L3, B3GAT1, BAIAP2L1, BCAN, BCL2L15, BICC1, BLNK, BMP5, BMPER, BNIP3, BRSK2, BTD, BTG2, C5AR1, C5AR2, C7, CA1, CAB39L,
CACNA1C, CACNG4, CAD, CADM1, CALM2, CALU, CAMK2N2, CAPG, CAPN5, CASKIN1, CASQ1, CASS4, CCDC141, CCDC146, CCDC157, CCDC180, CCDC22, CCDC28A, CCDC28B, CCDC59, CCDC90B, CCNE2, CCNI, CCNL2, CCT6A,
CD109, CD180, CD1D, CD200, CD300LF, CD34, CD3D, CD63, CD69, CDC25B, CDC34, CDC37L1, CDC50B, CDH11, CDH13, CDHR3, CDHR4, CDK14, CDK8, CDKN2A, CDKN2D, CDO1, CDPF1, CELSR2, CEND1,
CERS4, CES2, CFAP100, CFAP410, CFAP57, CFAP65, CFAP99, CHI3L1, CHIC2, CHL1, CHORDC1, CHSY1, CIAO3, CIDEA, CITED2, CLASP1, CLBA1, CLEC2L, CLIC1, CLN6, CLSTN3, CLU, CMTM7, CNDP2, CNGA2,
CNIH1, CNKSR1, CNN1, CNN3, CNTN3, COL12A1, COL15A1, COL1A1, COL1A2, COL3A1, COL4A1, COL4A2, COL4A3, COL4A5, COL5A2, COL6A3, COL6A5, COL9A3, COLEC12, COLGALT2, COPRS, COQ8B, COTL1, COX14, COX4I1,
COX6B1, CPLX1, CPLX2, CPNE7, CPT1C, CPZ, CRABP1, CREM, CRLF1, CSNK1A1, CST7, CTDNEP1, CTDSP2, CTHRC1, CTSB, CTSF, CTSO, CTTNBP2, CTU2, CUTA, CYP2E1, CYP2S1, CYP46A1, CYSTM1, CYYR1,
DACH1, DACT1, DAG1, DCAF11, DCBLD1, DCUN1D5, DDIT4, DENND1C, DENND6B, DERL3, DGAT1, DHCR24, DHX8, DIPK1B, DIPK2A, DISP2, DLG4, DLK1, DNAH2, DNAJB4, DNASE1L2, DOC2A, DOK2, DPF1, DPF2,
DPT, DPYSL5, DRAM1, DRC12, DSTN, DUSP1, DYNLT3, DYNLT4, DYRK2, ECH1, ECM1, ECM2, EDC4, EDN3, EDNRB, EEF1A2, EEF1G, EFCC1, EGFL6, EGFL7, EGFLAM, EGLN3, EI24, EIF3F, EIF3I,
EIF4A2, EIF4H, ELK3, ELOF1, ELOVL7, ELP6, EMC8, EMCN, EMID1, EMILIN2, EML3, EMP1, EMP3, ENTPD2, ENTPD4, EOGT, EPB41L2, EPB41L5, EPHX2, ERCC6L2, ERI3, ERICH2, ERLEC1, ERP29, ERP44,
ERRFI1, ESM1, ETS1, EXOSC2, EXTL1, EXTL2, EZH1, F2R, F3, FAM131A, FAM204A, FARSA, FAT3, FAT4, FBLN2, FBN1, FBN2, FBP1, FBXL16, FBXO2, FBXO30, FBXO31, FCN1, FCN2, FERMT2,
FERMT3, FFAR2, FGD3, FGF7, FGFR1, FGR, FHL1, FLRT3, FMNL1, FN1, FOS, FOSB, FOXF1, FREM1, FRMD4A, FSTL1, FUT8, FZD6, G6PC3, G6PD, GAL, GALNT6, GALNT9, GALT, GBE1,
GFAP, GFRA3, GIGYF1, GIMAP4, GMFG, GNAS, GNAZ, GOLM2, GORAB, GP1BB, GP9, GPATCH3, GPC1, GPC3, GPC4, GPM6B, GPR162, GPR37L1, GPT, GRHPR, GRIN1, GRK6, GSTM1, GSTM5, GSTO1,
GSTP1, GTF3A, GUCY1B1, GYG1, H2BC10, H2BC21, H2BC4, H2BC5, H2BC6, H2BC7, H2BC8, H3-3A, H3-5, HAAO, HAP1, HCST, HDAC7, HDHD5, HEATR3, HEBP1, HECTD2, HHIP, HM13, HMCES, HMCN1,
HMCN2, HMGCS2, HP1BP3, HPCAL1, HSF2, HTATIP2, HTRA1, HYCC1, HYI, IFT140, IGFBP2, IGFBP7, IGSF10, IGSF3, IGSF9, IKBKE, IL10RA, IP6K1, IRF2BP2, IRF3, IRX5, ISCA1, ISLR, ISLR2, ITGA9,
ITGB7, ITIH5, ITM2A, ITM2C, ITPK1, ITPKA, ITSN1, IZUMO4, JCHAIN, JPH3, JUN, KCNAB2, KCNC1, KCNIP2, KCNQ2, KDR, KHDRBS1, KHK, KIF13A, KIF1A, KIF5A, KIFC2, KIT, KLF15, KLF16,
KLF9, KLHL25, KLK4, KNDC1, KRT18, KRT5, LAMA2, LAMA3, LAMA4, LAMC1, LAMC2, LAMP3, LAMTOR2, LAPTM5, LARGE1, LAT, LCN2, LDB1, LDHA, LDHD, LDLRAD3, LGI4, LIMD2, LIMK2, LIN37,
LIN7C, LIPH, LMO3, LMOD1, LOX, LOXL1, LOXL2, LPAR1, LRP2, LRP6, LRRC23, LRRC25, LRRC36, LRRC73, LRRN3, LRRTM4, LSG1, LSP1, LSS, LUM, LXN, LY6D, LY6E, LYPLA2, LYVE1,
LYZ, MACF1, MACROD1, MAD2L2, MAFG, MAML2, MAML3, MAP4K1, MAP4K5, MAPK13, MAPK8IP2, MAPRE3, MARCKS, MASP1, MAT2A, MAU2, MCEMP1, MCL1, MCRIP1, MED21, MED29, MEGF11, MEOX2, MEST, MET,
METTL25, MEX3C, MFAP2, MFAP4, MFN2, MGAT3, MGLL, MGST3, MIEF2, MINDY1, MISP3, MLC1, MMP14, MMP2, MORC3, MPDU1, MPPED2, MPRIP, MPZL1, MRPL28, MRPS11, MRPS14, MSLN, MTMR2, MTMR4,
MUL1, MVD, MYCT1, MYH10, MYL9, MYO1B, MYO1F, MYO6, MZB1, NAA60, NAGS, NAT9, NAXE, NBEAL2, NCDN, NCF2, NCK1, NCKAP5, NDC80, NDNF, NECAB3, NECTIN3, NELL2, NET1, NEURL2,
NFAM1, NFE2, NID1, NID2, NKAIN1, NOL3, NOL9, NOS3, NPNT, NPR1, NPTX1, NPY, NR2F2, NR3C1, NRBF2, NREP, NRP1, NRROS, NT5C3A, NT5M, NUAK2, NUDT3, NUP214, OCLN, ODAD1,
OGN, OLFM1, OLFML1, OSGIN2, OTUB1, OTUD1, P2RX1, PACSIN1, PADI1, PAG1, PAIP1, PALLD, PAPPA2, PAQR7, PCDH17, PCDH18, PCED1B, PCK2, PCNP, PCP4, PCSK5, PCTP, PCYT2, PDE1B, PDE3A,
PDE4B, PDE5A, PDIA3, PDPN, PDZK1IP1, PDZRN3, PEF1, PER3, PFDN5, PFKFB4, PFKL, PFKP, PFN1, PGC, PGGHG, PGRMC1, PHEX, PHKB, PHPT1, PHYHD1, PHYHIP, PIANP, PIAS2, PIEZO2, PIGU,
PIH1D1, PIK3CD, PIM2, PIP4P1, PITPNM1, PKM, PKN2, PKN3, PKP4, PLA2G15, PLCB2, PLCG2, PLEK, PLEKHH2, PLEKHJ1, PLEKHM1, PLK5, PLLP, PLOD2, PLPPR2, PLS3, PLSCR4, PLTP, PLVAP, PLXNB1,
PLXNB2, PLXNB3, PMPCA, PNMA8B, PNO1, PNP, POGLUT2, PON2, POSTN, POU2AF1, PPIC, PPIE, PPP1R14C, PPP4R4, PRDM1, PRDM5, PRDX5, PREB, PRKAB1, PRKCI, PRKCQ, PRNP, PROK2, PROSER2, PRR15,
PRR3, PRRT1, PRRT2, PRXL2A, PSAP, PSD4, PSENEN, PSMD13, PSMD4, PSMD5, PSME1, PSPC1, PSPH, PSTPIP1, PTK2, PTPRD, PTPRM, PTPRZ1, PUS1, PXDN, PYCARD, QKI, QTGAL, RAB18, RAB1A,
RAB20, RAB37, RAB44, RAB5A, RAC2, RAC3, RACK1, RAD23B, RAE1, RAF1, RAI14, RALA, RAP1GAP2, RBL1, RCN2, RDX, RECK, REG1A, REG1B, RESP18, RETN, RETREG2, REV1, RGS1, RGS14,
RGS19, RGS4, RGS5, RGS9, RHBDD3, RHOB, RHOBTB3, RHOJ, RHPN1, RIF1, RIN3, RIOK1, RNF128, RNF167, RNF7, ROBO2, ROS1, RPH3A, RPL13, RPL24, RPL28, RPL29, RPL34, RPL35A, RPL38,
RPLP2, RPS11, RPS14, RPS24, RPS3, RPS6, RPS8, RSPH1, RTKN2, RTN1, RUFY4, RUNDC3A, RYK, S100A14, S100A6, S100A8, S100A9, SAAL1, SALL4, SAMD5, SAP25, SBDS, SBF1, SCAMP2, SCARB2,
SCFD1, SCG3, SCIN, SCN2B, SCRG1, SCUBE2, SDC2, SDR39U1, SDS, SEC14L5, SEC24D, SEC31A, SELPLG, SEMA3C, SEMA4A, SEMA4D, SEMA4F, SEMA5A, SEMA6A, SEMA6B, SEMA6D, SEPTIN1, SEPTIN2, SERBP1, SERF2,
SERPINB1, SERPINB7, SERPINE1, SERPINH1, SESN3, SFI1, SFR1, SGCE, SGK1, SGO2, SGSM1, SH3BGRL, SH3BGRL3, SH3BP2, SH3PXD2A, SH3RF1, SHANK1, SHISA2, SHROOM4, SIPA1L2, SKIL, SLA, SLC16A10, SLC16A11, SLC17A7,
SLC19A2, SLC25A20, SLC25A22, SLC25A28, SLC27A6, SLC2A13, SLC31A1, SLC32A1, SLC37A2, SLC38A5, SLC39A14, SLC3A2, SLC44A4, SLC45A3, SLC46A1, SLC49A3, SLC4A3, SLC5A6, SLC67A1, SLC6A12, SLC6A4, SLC6A7, SLC6A9, SLC7A5, SLC8A2,
SLC8A3, SLC9A5, SLIT2, SLITRK6, SMAP2, SMARCA1, SMARCAD1, SMC2, SMIM12, SMIM20, SMIM22, SMIM7, SNAI2, SNAP25, SNAP91, SNCB, SNED1, SNRNP70, SNRPD3, SNTG2, SNU13, SNX5, SNX7, SPAG6, SPARC,
SPARCL1, SPHK1, SPINDOC, SPINK2, SPON1, SPRED1, SPRED2, SPRY4, SPSB2, SPTBN2, SPTSSA, SRA1, SRL, SRSF10, SRXN1, SSBP4, SSUH2, STAM, STARD13, STEAP4, STIM2, STING1, STK3, STMN3, STOML1,
STUB1, STX12, STX1A, STXBP2, SUMO3, SUPT4H1, SUSD4, SVBP, SYNGAP1, SYTL1, TACR1, TAF15, TAGLN, TALDO1, TANGO2, TANK, TBC1D10C, TBC1D17, TBC1D19, TBX21, TBX4, TBX5, TCEAL8, TCIM, TCIRG1,
TCTN2, TDRKH, TEAD1, TEDC2, TEKT2, TEKT5, TERF1, TFPI, TGFB2, THEM6, THOC6, THOC7, THY1, TIMM21, TJP1, TKFC, TKT, TLDC2, TLL1, TLR2, TLR3, TMEM106B, TMEM130, TMEM134, TMEM139,
TMEM141, TMEM198, TMEM222, TMEM243, TMEM41A, TMEM42, TMEM60, TMEM62, TMEM86A, TMEM94, TMPRSS2, TMX1, TNF, TNFRSF11B, TNPO2, TOB1, TOGARAM1, TOM1, TOPBP1, TOR2A, TOX3, TP53BP2, TP53INP2, TPGS2, TPM2,
TPM4, TRAPPC1, TRAPPC14, TREX1, TRIB2, TRIB3, TRIL, TRMT1L, TRPC6, TRPV2, TSC22D2, TSHZ1, TSPAN12, TSPAN14, TSPAN6, TTBK2, TTC9, TTPA, TTYH2, TUBB4A, TXN2, TXNL4B, TYMS, UACA, UBA7,
UBE2A, UBE2D1, UBE2E2, UBE2L6, UBE2Q1, UBE2V2, UBE3B, UBXN11, UBXN2B, UCK1, UGGT2, UHMK1, UNC5A, UQCRC1, URI1, UROD, USP6NL, UVRAG, VAMP8, VAV1, VEGFA, VEGFD, VILL, VPS16, VRK3,
VWA5B2, WAS, WDFY4, WDR25, WIF1, WNT16, WNT2, WNT5A, WTAP, WWTR1, XPNPEP2, YES1, YIPF5, YPEL5, YWHAB, YWHAQ, ZC3H3, ZFTA, ZFYVE27, ZNF821

Gene set: PMC9181267-mmc4.xls-FILTERED OLD-INFvsYOUNG-INF LUN-hsapiens Homolog Ensembl Gene TOPORS
Study: PMC9181267
